Organism: Mus musculus
Source: miEAA, GO Annotations indirect mature

microRNAs (72):
- mmu-miR-466m-3p
- mmu-miR-3089-5p
- mmu-miR-1b-5p
- mmu-miR-129-2-3p
- mmu-miR-466b-3p
- mmu-miR-758-3p
- mmu-miR-134-5p
- mmu-miR-362-5p
- mmu-miR-23a-3p
- mmu-miR-1195
- mmu-miR-674-5p
- mmu-miR-290a-5p
- mmu-miR-466p-3p
- mmu-miR-665-3p
- mmu-miR-298-5p
- mmu-miR-466c-3p
- mmu-miR-509-5p
- mmu-miR-539-5p
- mmu-miR-466a-5p
- mmu-miR-3473d
- mmu-miR-155-5p
- mmu-miR-503-5p
- mmu-miR-876-5p
- mmu-miR-495-3p
- mmu-miR-1192
- mmu-miR-297b-5p
- mmu-miR-709
- mmu-miR-297b-3p
- mmu-miR-292a-5p
- mmu-miR-1896
- mmu-miR-5135
- mmu-miR-706
- mmu-miR-466d-3p
- mmu-miR-10a-5p
- mmu-miR-1187
- mmu-miR-129-1-3p
- mmu-miR-181b-5p
- mmu-miR-511-3p
- mmu-miR-339-5p
- mmu-miR-466a-3p
- mmu-miR-297c-5p
- mmu-miR-124-3p
- mmu-miR-466p-5p
- mmu-miR-544-5p
- mmu-miR-3082-5p
- mmu-miR-136-5p
- mmu-miR-466e-3p
- mmu-miR-3471
- mmu-miR-466o-3p
- mmu-miR-5119
- mmu-miR-23b-3p
- mmu-miR-466k
- mmu-miR-129-5p
- mmu-miR-1198-5p
- mmu-miR-3075-5p
- mmu-miR-297a-5p
- mmu-miR-466d-5p
- mmu-miR-466l-5p
- mmu-miR-466h-3p
- mmu-miR-3097-3p
- mmu-miR-3079-5p
- mmu-miR-434-3p
- mmu-miR-539-3p
- mmu-miR-466e-5p
- mmu-miR-381-3p
- mmu-miR-466i-5p
- mmu-miR-10b-5p
- mmu-miR-717
- mmu-miR-3095-5p
- mmu-miR-1895
- mmu-miR-467g
- mmu-miR-1199-5p

microRNA set: death-inducing signaling complex (GO:0031264)
